Gene set: HIF1A
Species: Homo sapiens
Database: Enrichr library Enrichr Submissions TF-Gene Coocurrence
Set type: genes that most often occur with a transcription factor in gene lists submitted by users
Resource: http://amp.pharm.mssm.edu/Enrichr

Genes (299):
ZFP36, LGALS3BP, HOOK1, DUSP6, CCN2, CD63, DUSP4, MYC, ANXA1, MDM2, FHL2, LITAF, DDX5, RTN4, CTDSP2, DEK, CSTB, DLC1, PTP4A1, EIF1, CLIC4, IRF1, FOSL2, ALDOA, VCAN,
IGF1R, GJA1, GADD45A, PTGS2, GLRX, MARCKS, ANXA2, SGK1, JAG1, HSP90AB1, RB1, PIK3R1, PTEN, DHX15, SOD2, STAT1, DDR2, UGCG, TIMP1, FYN, ADM, NFE2L2, TXNRD1, SDCBP, MAPK6,
EPRS1, PRKCSH, HOOK2, RAB31, CLU, SPARC, TP53, MCL1, HES1, COL4A2, PCNA, HSPA8, MT2A, CYP1B1, HSPB1, ID3, FOXO3, MTHFD2, CXCL10, HNRNPA2B1, CEBPD, VCL, TUBA1A, NPM1, TUBA1B,
SAT1, CTSD, ATF4, SDC4, ID2, CD9, PLK2, EEF1A1, VIM, CCL2, CXCR4, ACTB, PKM, IL6ST, PDPK1, DDX21, CSNK1A1, IL6, CSRP1, THBS1, ATF3, PGK1, JAK2, CDKN1B, PLAUR,
IER3, TAGLN2, ENO1, TGFBR2, CDKN1A, FLNA, DPYSL2, SOX4, CD44, RAN, IL1B, BTG2, JAK1, EGR1, FTH1, EGFR, GNAS, NFKBIA, IQGAP1, ITGAV, PFKFB3, AURKB, ERRFI1, LDHA, ID1,
COL4A1, KLF10, ABCA1, HBEGF, ARF4, MRPS12, YWHAZ, RUNX1, PXDN, FOS, RGS2, PSAP, IFITM2, PGAM1, POLR1G, GADD45B, PMAIP1, ETS2, HSPH1, PRKAR1A, FNDC3B, HSP90B1, PIM1, SLC7A5, TRAF3,
EIF4G2, PKN1, SLC2A1, ETS1, DDX3X, SOCS3, LGALS3, BCL3, TSC22D1, GPI, F3, S100A4, RRM2, NDRG1, CLTC, MAT2A, S100A10, SPP1, PARP1, NRIP1, ACTG1, EIF5, HSPD1, PPARG, DNPEP,
KLF4, HSPA5, SMAD3, ACSL1, APP, VEGFA, JUNB, B2M, BHLHE40, TGFBI, BIRC3, GAPDH, TXNIP, GRN, EZR, SLC38A2, TOP2A, XBP1, FN1, HMOX1, BNIP3L, AHNAK, HNRNPU, NCOA3, NFKB1,
CCN1, JUN, TOP1, ADAM9, TCF4, ODC1, CDK1, ITM2C, UBC, CXCL2, RND3, TIPARP, CAV1, CTSL, JUND, ICAM1, DDIT4, NAMPT, PRNP, CEBPB, TFRC, SLC20A1, TNFAIP3, NFKBIZ, CCND2,
CXCL8, YWHAQ, CALM1, MYH9, CNN3, LDLR, KLF6, SERPINE2, YBX1, CTNNB1, BASP1, MRPS7, NFIL3, SERPINE1, MIF, SQSTM1, PHLDA1, SLC7A11, ACTR3, AHR, CDK4, INSIG1, LMNA, S100A6, CCND1,
RHOB, EPAS1, CEMIP2, DUSP5, HMGB1, HSP90AA1, ATP1B1, PLSCR1, DNAJA1, STAT3, EMP1, PABPC1, HMGCS1, KPNA2, TIMP3, MSN, APOE, CITED2, CFL1, IGFBP3, HMGB2, IFITM3, ACTN1, BTG1, ANXA5,
NR4A2, BCL6, COL1A1, CDK6, FABP5, CREB1, LGALS1, ARID5B, RHOA, HSPA1A, MBNL1, ZFP36L1, CTSB, ALCAM, BCL2, NR3C1, TRIB1, DUSP1, TIMP2, TGM2, ITM2B, TPM1, ITGB1, TUBB
